CDX4 (caudal type homeobox 4)
Homo sapiens, ChEA3 tissue library, adipose

Content: genes co-expressed with the factor in samples of this tissue

Co-expressed genes (300):
AF254982.2, PIGCP2, QTRT1P1, RP11-414H17.2, RP11-702L6.1, RP11-219H23.1, OR8H1, OR9G2P, EXTL2P1, RP11-347H15.6, CTD-2272G21.1, RP11-432M8.19, USP9YP26, OR10R3P, MGAT2P2, FGF3, LL0XNC01-177E8.2, MRPL50P4, CTD-2008P7.7, RP11-265D19.7, RP11-379J13.1, CTD-2151A2.3, RP1-90J4.2, AP000435.3, DNAAF11P1,
RP11-298E10.1, MTND4P3, RP11-75N20.2, RP11-275A14.1, OR4N1P, OR6C70, AC016908.1, RPL37P21, USP9YP12, USP9YP27, FTH1P9, RP1-154J13.2, SURF6P1, ARL2BPP5, CTC-457E21.7, AC110754.3, OR5BM1P, RPS17P17, RP5-1014O16.1, RP11-758M4.3, OR4A43P, CEND1P1, RP11-643N23.1, TRIM60P3Y, RBMY2QP,
SS18L2P1, MTATP6P30, RP11-313I2.13, RPS17P11, RP11-313I2.8, PIGPP3, RP11-98P2.1, OR5D3, TSPY15P, RP11-693I21.1, RPL29P29, PRAMEF26, RP11-10F11.3, CST12P, MBD3L4, AP000859.4, FTLP18, POLR2LP1, KRT125P, RP4-657M3.2, RP11-143E21.1, RP11-669M2.2, MROH4P, TAAR2, IGLVV-66,
DEFB115, POM121L13P, RP11-476J6.1, COX6B1P7, RP11-397K18.1, ZNF646P1, RP1-298M8.1, IFNA10, OR7A18P, FAM166AP9, RP11-10A14.8, FGFR1OP2P1, RP11-285A15.1, KRT16P5, CH17-60O17.6, RP11-268I9.4, OR9K2, MTND2P39, AC005626.3, IGHV3-54, OR8I1P, RFPL4AP7, RP11-100N3.2, RP11-107P7.1, RP11-468N14.1,
AC073465.2, IGKV2-23, RP11-293G6__B.8, RP3-377O6.2, DEFB112, DUX4L1, DUX4L2, DUX4L3, DUX4L5, DUX4L6, ZYG11AP1, RP11-17M15.4, AP000362.1, RP1-274L7.3, TSPY23P, NDFIP1P1, CYP4F27P, OR5D13, UBA52P9, ARL2BPP7, MTHFD2P2, VN1R74P, CYP2C56P, IGHVIII-20-2, PGAM1P13,
ZNRF4, RP11-467I20.5, NPAP1P7, AC115283.1, NEK4P3, AC004006.2, RP11-317P15.6, AC011155.1, CYP4F44P, RP11-302F12.4, DUTP3, HSPD1P15, RP11-2L13.1, FTH1P6, LARP7P3, TGIF2LX, U66059.29, OR7E156P, CTC-280C13.1, KRTAP2-5P, RP11-1325J9.1, RP11-529O20.2, H2ACP1, RP11-52B19.8, CTD-2564P9.3,
AC004062.2, RP4-620E11.5, RP11-168J5.2, TEDDM2P, MLECP1, RP11-359P18.5, S100A7P3, AC006499.4, AC090955.5, RP11-265D20.1, DEFA11P, OR5M2P, RP1-269O5.3, UBL5P3, RP4-655L22.5, RP11-559N14.6, RP5-1136G13.1, RP11-291O7.1, CTD-2356P16.6, RNF138P2, RP11-554L12.2, EPPIN-WFDC6, RP11-351N4.4, GS1-69O6.1, RP11-726G23.11,
RP11-476I15.6, RP11-463J7.1, RPL19P1, MTND5P41, AC003958.1, KRT41P, C1QL1P1, OR11Q1P, RP11-421H10.2, RP11-626I20.2, BNIP3P31, YWHAQP9, OR9M1P, RP11-48L13.1, SQSTM1P1, NENFP3, RP13-577H12.3, IGLVIV-53, OOSP2, CYLC1, RP11-598D12.1, DEFB106A, RP11-419N10.6, RP5-905H7.4, OR2E1P,
KRTAP19-7, MTCYBP9, LRRC34P2, MRGPRG, OR4X7P, OR5H5P, RP11-169E6.3, RP11-196D18.2, RP11-281H11.2, DKKL1P1, AC009161.1, CTD-2027G2.1, CTD-2151L9.2, CTD-2358C21.2, MTCYBP6, RP11-19P22.2, RP11-331O9.2, RP11-361A23.1, RP11-475F14.1, RP11-510N19.3, RP11-809F4.4, RPS29P26, SS18L2P2, RP11-434J24.3, RP11-175M2.1,
HPRT1P3, RP4-630C24.1, FAM197Y1P, OR1M4P, RP11-82O2.2, C2orf69P4, RP11-775E10.1, RP4-813F11.3, RP5-901A4.5, KRTAP25-1, CTD-2537L20.1, RP3-365I19.2, RP11-541G7.4, KRTAP22-1, DEFA9P, RP11-404F10.5, TSPY25P, AC053503.2, RP11-161P17.2, RP4-608O15.4, RP11-1J4.1, RP11-657G5.2, AC002523.1, AARS1P1, ABC8-43014700C16.1,
AC005042.1, AC006335.10, AC006499.9, AC007322.3, AC007322.5, AC007742.3, AC008622.1, AC009121.1, LINC03052, AC010086.5, AC010141.8, AC010154.2, AC010518.3, AC011380.1, AC012363.1, AC016734.1, AC017019.1, AC018902.1, AC022210.1, AC026449.1, AC055866.1, AC063956.1, AC063956.2, AC069157.1, AC069499.1,
AC073130.2, AC087651.1, AC091304.1, AC097463.2, AC098784.1, AC104581.1, AC105009.1, AC126407.1, AC127391.3, AF196972.10, AL049872.1, AL133475.1, AL135842.1, AL138751.1, AL158839.1, AL162426.1, AL356135.1, AP000350.7, AP001506.1, AP001888.1, BTG4P1, CDY12P, CDY13P, CDY15P, CDY19P
